Transcription factor: ZGPAT (zinc finger CCCH-type and G-patch domain containing)
Species: Homo sapiens
Database: ChEA3 tissue library, lung
Content: genes co-expressed with the factor in samples of this tissue

Co-expressed genes (300):
MIIP, PAXX, NOC4L, RHOT2, UCKL1, CIAO1, PANK4, PNKP, ADCK5, CPNE1, DGAT1, E4F1, SIRT7, FBXL6, CHTF18, DUS3L, RNF126, YJU2B, LRCH4, MAD1L1, CCDC137, DCXR, INTS15, HGS, KCTD13,
DOHH, POLR1E, ZBTB48, TMEM259, SRSF2, RTEL1, REEP4, RNF31, HENMT1, ATG4B, PPP1CA, CCDC61, POLE4, NOP2, RPS6KB2, RHBDF2, TRPC4AP, NOP58, NDOR1, AUP1, FASTK, KRI1, RRP9, USP21, TROAP,
COX10, SAP30BP, C8orf44-SGK3, SPATA2L, CXXC1, PPAN, AURKB, ZNF653, RP11-475E11.9, SRSF9, OGFR, EMC9, CRTC2, RP11-20I23.3, SELENOO, WDR4, TUT1, DDX12P, DAP3, TBL3, DUS1L, PPP1R35, IGHMBP2, FZR1, DDX27,
INTS11, ZC3H3, RHEBL1, ATXN7L2, ZNF775, DNAAF2, PLEKHN1, GAPDH, KIF22, TEDC1, SART1, CTU2, PMS2P1, HCG4P5, NUDC, SAFB, NOC2L, ACAD9, FANCA, PRPF38B, EXOSC3, AJM1, TRABD, ISYNA1, RCE1,
XXBAC-BPG246D15.9, GPATCH3, BOLA2P1, DTNBP1, ZBTB17, GPS1, AC093838.4, REXO4, TNIP2, BCL2L12, AIP, ANKRD39, PCIF1, ZNF786, TAFAZZIN, CTD-2139B15.1, CCDC142, TOE1, TPI1, MRPL38, YJU2, RP11-474G23.1, GBX2, RP11-77K12.1, YDJC,
POLG, CDCA3, DHX37, AUH, BRAT1, FPGS, H1-10, ACTR5, FAHD2A, PDSS1, RBM14-RBM4, RRP1, TMCO6, DNAJC11, FLAD1, FAAP100, HNRNPLL, SNRNP40, SACK1D, PPIH, TCHH, ALKBH1, AC006538.4, RIOK1, SIPA1,
CTB-60B18.22, ZNF586, GRK6, PDRG1, PITX3, PKMYT1, VAX2, RAD54L, RCC1, RHBDD3, SSBP4, AC141586.5, C1orf122, FAM117A, ZNF296, PPP4C, FBXL15, S1PR4, KCTD5, SMG5, TRAF2, SLC25A19, PRCC, DCAF1, CCDC22,
MAP3K14, ADAT3, PEX14, PHF20, ACYP1, WRAP53, DEF6, TOP3B, SLCO4A1, FBF1, KLF2P3, VPS16, RRP7BP, ZNF767P, GARIN5A, DCAF15, SEMA4D, DHPS, KHDC4, TRMT2A, RP11-22B23.1, TMUB1, OR10AE3P, CLASRP, FARSA,
H2AC10P, GATA3, EZH2, MMP17, CDK11B, CROCCP2, CEP85, SLC75A1, PRPF6, ADGRF3, AC104532.2, PWP2, POLR2A, CTB-14A14.2, KATNA1, METTL25B, ABCF1, ZFYVE27, RFC5, KAT5, AATF, ANGPTL6, PRR7, AC006486.9, CSNK1G2,
FANCG, UFSP1, TP53I13, RP11-49P4.7, ABCB8, ITFG2, DDX41, HMCES, RPS21, HSF1, EED, NUBP2, ACD, DPH7, BORCS5, RNPS1, GPKOW, VAC14, ARPC5L, MPND, TIMM29, RPA2, MECR, GAL3ST2, USP36,
RBM15, ARFRP1, CDK11A, RP11-934B9.3, PQBP1, SNAPC2, NPHP3-ACAD11, NUP88, RP5-862P8.3, ZNF593, ELL, RP11-109L13.5, USP39, PTCD3, TSSC4, TGIF1, PIAS4, NAA10, PREP, SF3A2, RP11-977G19.10, ATPAF2, TXNL4A, TUSC2, AC005307.3,
PYCR3, NDUFV1, MUS81, TECR, RBM14, DHRS13, CGAS, LYPLA2, DAXX, PUS1, AF131216.1, POLD1, SF3B4, MSX2P1, SLC7A5P1, RING1, HNRNPAB, JMJD7, GPR150, PLEKHF1, MYBBP1A, ZNF142, ANTKMT, ZNF79, TRAPPC14
